Structure: tunica adventitia
Species: Mus musculus
Database: Alliance of Genome Resources curated wild-type expression
Identifier: EMAPA:36299
Parent terms: is a blood vessel layer
Aspect: anatomical structure

Genes expressed here (1):
- Sparcl1 (SPARC-like 1): (TS28, RNA in situ) PMID:9199668
